# Hypercalciuria

Organism: Homo sapiens
Source: Enrichr library DisGeNET
Set type: genes associated with a disease
Resource: https://www.disgenet.org

Genes (49):
MAGED2, MEN1, SLC2A2, CYP24A1, AP2S1, OCRL, PTH, CLDN16, GTF2IRD1, CLCN5, ELN, PTH1R, PTRH1, MARK2, IL1A, GNA11, SLC34A3, TBL2, CLDN19, CDC73, AMMECR1, ALPL, WNK4, KCNJ1, SLC34A1,
KL, BAZ1B, GCM2, RFC2, POMC, ATP7B, SLC12A3, LIMK1, CDKN1C, NEK1, CFTR, SLC12A1, ADCY10, VDR, TRPV6, ADH1A, PRP4K, TRPV5, PIGT, CLDN14, CASR, SLC26A6, CLIP2, GTF2I
